Organism: Dictyostelium discoideum
Source: Gene Ontology annotations
Aspect: cellular component
Evidence codes: IBA biological aspect of ancestor; IEA electronic annotation; ISS sequence or structural similarity

Genes annotated directly (7):
- copB2 (WD40 repeat-containing protein): part of, ISS; IBA
- copE (coatomer protein complex epsilon subunit): part of, ISS; IBA
- copG (adaptin N-terminal domain-containing protein): part of, IEA; ISS; IBA
- copZ1 (clathrin adaptor complex, small chain family protein): part of, IEA; ISS; IBA
- DDB_G0286735 (hypothetical protein): part of, IBA
- DDB_G0289571 (hypothetical protein): part of, IEA
- DDB_G0293086 (hypothetical protein): part of, IEA; ISS; IBA

Genes annotated directly: part of, IEA; IBA (4):
- copA (WD40 repeat-containing protein)
- copB (adaptin N-terminal domain-containing protein)
- DDB_G0268702 (hypothetical protein)
- tstD

GO term: COPI vesicle coat
One of two multimeric complexes that forms a membrane vesicle coat. The mammalian COPI subunits are called alpha-, beta-, beta'-, gamma-, delta-, epsilon- and zeta-COP. Vesicles with COPI coats are found associated with Golgi membranes at steady state.
Identifier: GO:0030126
Synonyms: coatomer
Parent terms: is a vesicle coat; part of Golgi apparatus; part of COPI-coated vesicle membrane
